# memory T cell activation

Organism: Rattus norvegicus
Source: Gene Ontology annotations
Aspect: biological process
Evidence codes: IEA electronic annotation; ISO sequence orthology

The change in morphology and behavior of a memory T cell resulting from exposure to a mitogen, cytokine, chemokine, cellular ligand, or an antigen for which it is specific.

Genes annotated directly (1):
- Tnfsf4 (TNF superfamily member 4): involved in, IEA; ISO

Identifier: GO:0035709
Parent terms: is a T cell activation
